# enos

Organism: Homo sapiens
Source: Harmonizome dataset GeneRIF Biological Term Annotations
Set type: biological term
Association: gene-biological term associations from literature-supported statements describing functions of genes
Measurement: association by literature curation

Genes (163):
ACE, ACTB, ACTN4, ADH1B, ADIPOQ, ADRB2, AGT, AGTR1, AHSA1, AKT1, ALDH2, APEX1, APLN, APLNR, APOE, ARG1, ARG2, ARRB2, ATP2B2, ATP2B4, BDKRB1, BDKRB2, BDNF, BMPR2, C1QA,
CALM1, CAMKK2, CAPN1, CASP3, CAT, CAV1, CDK5, CHGA, COL18A1, CRP, CXCL12, CYBB, CYP11B2, DDAH1, DDAH2, DNMT1, DUSP16, DUSP6, EDN1, EEF1A1, EFNA1, ENG, ENHO, EP300, EPO,
ESR1, ESRRA, F2R, F5, FABP4, FCGR2B, GAB1, GATA2, GATA5, GCH1, GHRL, GIPC1, GJA4, GLO1, GNAQ, GNB3, GPBAR1, GPX1, GSTP1, HBEGF, HDAC5, HGF, HIF1A, HSD11B1, HSD11B2,
HSPA12B, HSPA4, IKBKB, IL17A, IL6, ILK, INS, ITGAV, ITGB3, KCNE1, KDR, KLF2, LPL, MAOA, MAPK1, MAPK14, MAPK3, MAPK7, MIR155, MIR21, MMP9, MPO, MTHFR, MTR, NOS1,
NOS2, NOS3, NOSIP, NOSTRIN, NOX4, NPPA, NPPB, NPR1, NPY, NQO1, OLR1, OXT, PCBP1, PECAM1, PNOC, PON1, PPARG, PRKAA1, PRKACA, PRKCA, PRKCB, PRKCD, PRKCI, PRKCZ, PRKG1,
PTGIS, PTGS2, PTK2, RELA, RETN, RHOA, ROCK1, ROCK2, SCARB1, SERPINE1, SH3GL2, SIRT1, SIRT3, SLC7A1, SMAD2, SOD1, SOD2, SP1, STAT3, STK11, TERT, TGFB1, TGFBR1, TGFBR2, TH,
THBD, TNF, TNFSF10, TOP1, TRAF1, TRPV1, UBIAD1, UTRN, UTS2, VDAC2, VEGFA, VWF, ZNF580
